Compounds and their targets, Probes & Drugs
Organism: Homo sapiens

PD135301: EGFR (covalent; biochemical pActivity 8.7; cellular pActivity 8.35)
PD137553: EGFR (covalent; biochemical pActivity 8.82); MAPK14 (biochemical pActivity 6.67)
CI-1033: EGFR (covalent; biochemical pActivity 8.82; cellular pActivity 8.51); ERBB2 (covalent; biochemical pActivity 8.37; cellular pActivity 8.37)
PD138765: EGFR (covalent; biochemical pActivity 8.82; cellular pActivity 8.82)
PD168202: EGFR (covalent; biochemical pActivity 8.83); ERBB2 (covalent; biochemical pActivity 7.96)
PD135709: EGFR (covalent; biochemical pActivity 8.83; cellular pActivity 7.89)
PD136533: EGFR (covalent; biochemical pActivity 8.84)
PD168182: EGFR (covalent; biochemical pActivity 8.84); BTK (cellular pActivity 8.72)
PD135303: EGFR (covalent; biochemical pActivity 8.8; cellular pActivity 8.48); ERBB2 (cellular pActivity 8.52)
PD135306: EGFR (covalent; biochemical pActivity 8.91; cellular pActivity 8.68); ERBB2 (cellular pActivity 8.96)
PD136875: EGFR (covalent; biochemical pActivity 8.92)
PD136886: EGFR (covalent; biochemical pActivity 8.92)
PD136893: EGFR (covalent; biochemical pActivity 8.92)
PD168188: EGFR (covalent; biochemical pActivity 8.94); BTK (cellular pActivity 7.66)
PD136736: EGFR (covalent; biochemical pActivity 9.02)
PD136051: EGFR (covalent; biochemical pActivity 9.03; cellular pActivity 9.03)
PD136849: EGFR (covalent; biochemical pActivity 9.05)
ML-03: EGFR (covalent; biochemical pActivity 9.05; cellular pActivity 9.06)
PD168240: EGFR (covalent; biochemical pActivity 9.06); ERBB2 (biochemical pActivity 8.21)
PD168190: EGFR (covalent; biochemical pActivity 9.11); BTK (cellular pActivity 7.32)
PD168194: EGFR (covalent; biochemical pActivity 9.12); ERBB2 (covalent; biochemical pActivity 7.41)
PD136532: EGFR (covalent; biochemical pActivity 9.16)
PD136534: EGFR (covalent; biochemical pActivity 9.16)
PD168198: EGFR (covalent; biochemical pActivity 9.16); ERBB2 (covalent; biochemical pActivity 7.38)
PD135712: EGFR (covalent; biochemical pActivity 9.43)
PD137078: EGFR (covalent; cellular pActivity 5.59)
PD137060: EGFR (covalent; cellular pActivity 5.66)
PD137068: EGFR (covalent; cellular pActivity 6.0)
PD137056: EGFR (covalent; cellular pActivity 6.23)
PD137062: EGFR (covalent; cellular pActivity 6.33)
PD138470: EGFR (covalent; cellular pActivity 6.46)
PD137072: EGFR (covalent; cellular pActivity 6.49)
PD137064: EGFR (covalent; cellular pActivity 6.77)
PD138469: EGFR (covalent; cellular pActivity 6.79)
PD138461: EGFR (covalent; cellular pActivity 6.8)
PD137086: EGFR (covalent; cellular pActivity 6.82)
PD138471: EGFR (covalent; cellular pActivity 6.87)
PD137057: EGFR (covalent; cellular pActivity 6.96)
PD137082: EGFR (covalent; cellular pActivity 7.01)
PD137066: EGFR (covalent; cellular pActivity 7.14)
